Relations of Homo sapiens DCLRE1C in curated interaction databases, through Pathway Commons

DCLRE1C interacts with AKAP11 (IntAct/BioGRID) [PMID 26186194, 28514442]; ANKRD28 (IntAct/BioGRID) [PMID 26186194, 28514442, 31900314]; ANKRD52 (IntAct/BioGRID) [PMID 26186194, 28514442, 31900314]; ATM (BioGRID/HPRD) [PMID 15456891]; ATR (BioGRID) [PMID 15456891]; BRCA1 (BioGRID/HPRD) [PMID 15456891]; CCNB1 (BioGRID) [PMID 17242184]; CDC27 (IntAct/BioGRID) [PMID 26186194, 28514442]; CDKN1B (BioGRID) [PMID 22134138]; CHEK2 (IntAct/BioGRID) [PMID 32707033]; CHTF18 (BioGRID) [PMID 33961781]; DDB1 (BioGRID) [PMID 22134138, 31900314]; DDB2 (BioGRID) [PMID 22134138]; DDX20 (BioGRID) [PMID 26186194, 31900314]; FBXW7 (BioGRID) [PMID 19423708]; GOLGA2 (BioGRID) [PMID 26186194]; HNF4A (BIND) [PMID 14988562]; JAKMIP1 (BioGRID) [PMID 33961781]; LIG4 (IntAct) [PMID 22529269, 23219551]; MRE11 (BioGRID/HPRD) [PMID 15456891, 31900314]; MTHFR (IntAct/BioGRID) [PMID 28514442]; NBN (BioGRID/HPRD) [PMID 15456891, 31900314]; PASK (BioGRID) [PMID 26186194]; PPP2R5E (IntAct/BioGRID) [PMID 26186194, 28514442]; PPP6R1 (IntAct/BioGRID) [PMID 26186194, 28514442, 31900314].
DCLRE1C interacts with PPP6R2 (IntAct/BioGRID) [PMID 26186194, 28514442, 31900314]; PRKAA1 (IntAct/BioGRID) [PMID 26186194, 28514442, 31900314, 33961781]; PRKAA2 (IntAct/BioGRID) [PMID 26186194, 28514442, 31900314, 33961781]; PRKAB1 (IntAct/BioGRID) [PMID 26186194, 28514442, 31900314, 33961781]; PRKAB2 (IntAct/BioGRID) [PMID 26186194, 28514442, 31900314]; PRKACB (IntAct/BioGRID) [PMID 26186194, 28514442]; PRKAG1 (IntAct/BioGRID) [PMID 26186194, 28514442, 31900314, 33961781]; PRKAG2 (IntAct/BioGRID) [PMID 26186194, 28514442, 31900314]; PRKAR1B (BioGRID) [PMID 26186194]; PRKDC (IntAct/BioGRID/HPRD) [PMID 11955432, 15456891, 15936993, 16857680, 22529269, 31900314 and 1 more]; RAD50 (BioGRID/HPRD) [PMID 15456891, 31900314]; SPATA20 (IntAct/BioGRID) [PMID 26186194, 28514442]; TP53 (BioGRID) [PMID 31900314]; TP53BP1 (BIND/HPRD) [PMID 15574327]; TRIM26 (IntAct/BioGRID) [PMID 26186194, 28514442]; USP9Y (BioGRID) [PMID 33961781]; XRCC4 (IntAct) [PMID 22529269]; XRCC5 (BioGRID) [PMID 16857680, 31900314]; ZSWIM8 (IntAct/BioGRID) [PMID 26186194, 28514442].
DCLRE1C is in a complex with PRKDC (CORUM) [PMID 11955432, 16857680].